# MMV000704

Organism: Homo sapiens
Source: Probes & Drugs

Targets (5):
- GAA (alpha glucosidase): biochemical pActivity 4.3
- HT1: biochemical pActivity 5.17
- KMT2A (lysine methyltransferase 2A): biochemical pActivity 4.4
- LMGT2: biochemical pActivity 5.17
- SLC2A1 (solute carrier family 2 member 1): biochemical pActivity 5.17
